Pathway: Bupranolol Action Pathway
Species: Rattus norvegicus
Database: SMPDB, Enrichment Map gene sets
Identifier: SMP0000670
Note: members projected from human orthologs

Genes (39):
- Abcc8 (ATP binding cassette subfamily C member 8)
- Abcc9 (ATP binding cassette subfamily C member 9)
- Adrb1 (adrenoceptor beta 1)
- Atp1a1 (ATPase Na+/K+ transporting subunit alpha 1)
- Atp1a2 (ATPase Na+/K+ transporting subunit alpha 2)
- Atp1a3 (ATPase Na+/K+ transporting subunit alpha 3)
- Atp1a4 (ATPase Na+/K+ transporting subunit alpha 4)
- Atp1b1 (ATPase Na+/K+ transporting subunit beta 1)
- Atp1b2 (ATPase Na+/K+ transporting subunit beta 2)
- Atp1b3 (ATPase Na+/K+ transporting subunit beta 3)
- Atp2a2 (ATPase sarcoplasmic/endoplasmic reticulum Ca2+ transporting 2)
- Cacna1c (calcium voltage-gated channel subunit alpha1 C)
- Cacna1g (calcium voltage-gated channel subunit alpha1 G)
- Cacna1h (calcium voltage-gated channel subunit alpha1 H)
- Cacna2d2 (calcium voltage-gated channel auxiliary subunit alpha2delta 2)
- Cacnb1 (calcium voltage-gated channel auxiliary subunit beta 1)
- Chrm2 (cholinergic receptor, muscarinic 2)
- Dlg1 (discs large MAGUK scaffold protein 1)
- Fxyd2 (FXYD domain-containing ion transport regulator 2)
- Hcn4 (hyperpolarization activated cyclic nucleotide-gated potassium channel 4)
- Kcna5 (potassium voltage-gated channel subfamily A member 5)
- Kcnd3 (potassium voltage-gated channel subfamily D member 3)
- Kcne1 (potassium voltage-gated channel subfamily E regulatory subunit 1)
- Kcne2 (potassium voltage-gated channel subfamily E regulatory subunit 2)
- Kcnh2 (potassium voltage-gated channel subfamily H member 2)
- Kcnj11 (potassium inwardly-rectifying channel, subfamily J, member 11)
- Kcnj2 (potassium inwardly-rectifying channel, subfamily J, member 2)
- Kcnj3 (potassium inwardly-rectifying channel, subfamily J, member 3)
- Kcnj4 (potassium inwardly-rectifying channel, subfamily J, member 4)
- Kcnj5 (potassium inwardly-rectifying channel, subfamily J, member 5)
- Kcnj8 (potassium inwardly-rectifying channel, subfamily J, member 8)
- Kcnk1 (potassium two pore domain channel subfamily K member 1)
- Kcnq1 (potassium voltage-gated channel subfamily Q member 1)
- Prkaca (protein kinase cAMP-activated catalytic subunit alpha)
- Scn5a (sodium voltage-gated channel alpha subunit 5)
- Slc8a1 (solute carrier family 8 member A1)
- Snta1 (syntrophin, alpha 1)
- Sntb1 (syntrophin, beta 1)
- Tpm2 (tropomyosin 2)
